Organism: Homo sapiens
Source: Gene Ontology annotations
Aspect: biological process
Evidence codes: IMP mutant phenotype

Genes annotated directly (1):
- GJA5 (gap junction protein alpha 5): involved in, IMP PMID:22199024

Further genes annotated to more specific terms (12):
ACVR1 ADAMTS19 AXIN2 BMPR1A BMPR2 DCHS1 EFNA1 NOTCH1 SMAD6 SOX4 TWIST1 ZFPM1

GO term: mitral valve development
The progression of the mitral valve over time, from its formation to the mature structure.
Identifier: GO:0003174
Parent terms: is a atrioventricular valve development
Child terms with annotated genes: mitral valve morphogenesis (12)
